Organism: Homo sapiens
Source: Enrichr library Rummagene signatures
Set type: gene sets mined from supplementary tables of open-access papers
Resource: https://rummagene.com/

Labelled down (895):
FIGN, PIK3C3, DST, TMEM129, ADGRA3, POLA1, SLC44A3, HMG20B, RAB27B, MTR, DPP7, ANTXR1, ARB2A, ZNF362, POLD3, S100A8, CLDN1, IFIT1, SCLY, ZNF346, RAB40A, VSIG10L, FAT4, CA9, IFIT2,
SCPEP1, MYBL1, VAMP1, SYNPO, SNX1, PPP4R3B, FDXR, CEP126, XPC, FLOT1, UBAP2L, MARK1, THBS2, ABHD14B, SAP30L, CAMK2D, GALNT5, ZNF367, GOPC, SERPINF1, MEGF9, RASSF10, MMD, CFAP251, PPM1L,
EHMT2, TCFL5, STAT4, KLHL3, AGPS, CCBE1, SORBS2, CA2, ADAMTS1, COL4A5, PIN4, STON2, CYP1B1, AKR1C1, AKR1C4, GOLGB1, RMI1, IRAG2, SGO2, MYLIP, MANEAL, LRPAP1, SATB1, CDC25B, OLFML2A,
GPRASP2, MTSS2, RHOB, TCF4, BAG1, TLE1, KRT17, PDE5A, MGST1, EIF4EBP2, UNG, RAB3IP, RHOBTB2, NAA38, ARID5B, SYTL2, FOXRED2, CDCA2, TMTC3, EXO1, MAT2A, MIB2, MCM5, GALNT2, JAKMIP2,
ZNF436, MTERF2, CEBPD, ALDH7A1, IMPA2, KRT5, CYBRD1, CD302, PSRC1, IRX2, TUBA4A, CCDC18, SF3B4, HIP1, MCM3, BARD1, SIRPA, TUG1, ZNF704, TACSTD2, DIDO1, HMGB3, SYNE2, ASPM, SPTLC3,
TYSND1, TCEA2, CEP43, PALMD, PRP4K, PRKCA, DHRS11, MPP7, MOV10, CPS1, TRIM29, GRAMD2A, TRIM52, FZD2, CEP68, POLE2, KRT80, BRCA1, PRSS23, KRT16, MYCL, CLU, MPP2, DCBLD1, CAVIN2,
C1QTNF6, JAG2, DSEL, NEFL, FGFR2, PCNA, GMNN, GPR87, SYTL1, SREK1, USP37, MARVELD2, F2R, EMP2, ADSS1, DDB2, SNN, OSR2, H2BC5, CLMN, PBLD, MCM10, DCAF8, PRSS12, PML,
NAP1L5, UBE2L5, SPC24, SUV39H1, SPIDR, FAM13A, SLFN12, RBBP4, RCSD1, ACKR3, PCYOX1L, TBCK, KIF22, RFC2, PBXIP1, RIMS2, CALM3, ZNF207, TNRC6A, TFEB, TAF9B, INPP5D, WDHD1, RAB40B, C1RL,
UPF3B, EEF2K, ADCY9, MAF, CAT, ICAM4, PXYLP1, TMEM143, UBR2, ZHX1, SULT1A3, GPALPP1, NLGN4Y, XRCC5, PAIP2B, CHAF1A, SSBP3, POLH, TENT5A, ZMAT3, USP31, WDR20, AMACR, SMUG1, SLC1A1,
KIF20B, FANK1, MCAM, RDM1, DGCR8, RAB30, S1PR5, PSMG4, RHOD, WWOX, SLC27A3, KCNJ2, FNIP2, RBM15, VPS45, HELLS, MYCLP1, FILIP1L, CBX5, ZNF652, DIPK1A, AKR1B10, CXXC5, CTSL, ADM,
SDK2, EYA2, CYB561A3, ZNF286A, TMED4, EVL, CYP39A1, BACE1, FBXO15, PITPNM3, CXXC4, CCDC146, EZH2, ALDH4A1, DTX3L, UBR7, STOX2, TTC32, RBM43, ARHGEF4, DPYSL3, IRF1, NISCH, FZD3, GASK1B,
CTSO, GINS2, PIK3R3, CITED2, MLLT6, ILF3, ARRDC4, SESN3, MAP2K6, RXRA, NUPR1, PPID, PLXDC2, FBXO32, GRHL1, HELZ, ARL14, DIP2C, FAT2, TNFRSF21, TMEM79, TMTC4, TUBD1, NMU, PDPN,
HMGN3, UPK1B, DYNC2I2, GBP2, KCTD1, HSF2BP, CTSA, IFI30, ZNF608, KCNS3, BTG2, H3C14, SNTB2, SCAF4, HAUS8, SEC14L2, TRAFD1, CROT, TSPYL4, CASZ1, EPHX1, SULT1A4, CCNF, SEPHS1, SLFN12L,
SNX33, VIPR1, DIS3L, PADI3, PPP1R3C, VPS13A, TENM4, RAP1A, KRT15, RNPEP, NRGN, H3C13, CCDC88C, MRTFB, ZC3HAV1L, GNL1, HDLBP, MRTFA, PPP6R2, PIK3IP1, NDUFC1, GPC1, MAP3K14, ZNF618, FGFR3,
VAPA, ST6GALNAC2, GCLC, GSE1, LMNB1, PANK1, CD86, TP53INP1, DPY19L4, SLIT3, CDT1, GRTP1, ZNF395, SLC35D1, MED28, KRT14, FAABTP, ARID1A, IL6R, ZMYM3, TDP1, EFEMP1, G6PD, WEE1, RBL1,
ARMCX5-GPRASP2, CBX6, WBP11, TTC23, IFIT1B, BCAM, DTL, CDC6, NANOS1, PEG10, EFHC1, FOSL2, MAVS, HOGA1, PRKX, FZD10, LGALS8, TGFB2, RECK, APEX2, BICD1, MSH6, PIR, ADD3, SERPINB13,
FBRSL1, COL5A2, NAT1, MATN2, POLA2, TGFBR3, ANKRD10, MMP24, NFYA, HCAR3, GBP1, MMP28, BANF1, WDR76, RAVER2, SLC47A2, ECPAS, NDRG4, BCL6, H2BC13, RBM4B, LFNG, ZWINT, FGF1, TMEM139,
CCNE2, STARD5, NAV1, HTRA1, GEN1, MPHOSPH9, H2AX, TCF3, PKIB, TIMP3, IFIT3, CHURC1-FNTB, TIPE1, FKBP7, PRPF40A, ENY2, TXNIP, CDKN2C, CYB5D2, CBX2, MID1, GM2A, ST6GALNAC5, ATP2A2, DGCR2,
BRMS1L, RPL27A, IMMP1L, SLC22A5, MAP7D2, CXADR, HEG1, CELSR2, SAC3D1, MBNL2, ALDH3A2, SLC1A3, NFATC3, SYK, VWA5A, APOD, EPM2AIP1, CELSR1, ACSF2, BCL11A, TRAPPC6A, PUS10, TPX2, ZFHX4, TIA1,
MCM7, SOX6, ALDH3A1, BRD3OS, PTPRK, STAU2, TMC4, DEPDC7, NLGN4X, ZNF638, NALCN, FNTB, HMCN1, PCDH9, TMEM138, MEIS2, COL1A1, PIK3C2B, SEMA3C, IFNE, EPPK1, RAB7B, HAS3, TMEM255A, HSPA1A,
SKP2, CEP250, BRD8, DRC8, TERT, FXYD3, ALG6, NRM, DIS3, PLD3, DDX11L8, CTDSPL, KLHDC8B, HADH, SRD5A1, ATAD2, TPRG1, CDC7, TRIM16L, LIMK2, CTPS2, PLSCR4, TENT5B, H3C15, MKI67,
ESPL1, IFITM1, CCDC14, MYLK, PDPR, SLC46A1, CARHSP1, PGAP1, COX7B, SKA2, PIK3R2, BRWD1, BCL2L11, PLAGL1, MEIS1, KNL1, OIP5, CNTLN, PTGER2, MYH10, RAB26, ANAPC7, SPC25, TREM2, FOXO1,
MAP3K2, AGFG1, RBM14, CSTF3, CDCA7, MACROH2A2, DSCC1, MMP2, ALDH3B2, H2AC4, SF3A3, DHFR, NFIA, FOXN3, ITGB3BP, PBX1, KITLG, EML6, SLC26A2, CROCC, DPYD, TYMS, KLHL13, NAA40, CCDC137,
MPZL1, PRKY, NFIB, FN3KRP, TRIM16, RIPK4, TENT5C, MR1, DNAJB4, CENPM, DUT, EPN3, MRFAP1L1, RNASEH2C, NOTCH1, KRABD5, DDX11, G3BP1, AKR1C3, IFITM3, STRN, DDX12P, HCFC1R1, TMEM38A, ARHGAP5,
IRAK3, SERTAD4, NEMP1, E2F8, WDR91, DBP, GTSE1, NEK6, NQO1, DLL1, EIF4A2, AKR1C2, ZNF503, SPATS2L, FBXW2, AJUBA, LAMA1, MXD4, PRKRA, HSPA2, PXMP4, SRSF6, PNPO, EFNA4, ZNF709,
ERI3, MTUS1, NEURL1B, LEPROT, IRS1, HSD17B3, RHBDL2, IKZF2, NAGA, CDKN3, IGSF3, YY1, ATP5IF1, ADAMTS15, CDCA5, GBP3, GLS2, RPA2, CTSV, PASK, SIAE, TRIM56, CD1D, DHTKD1, ELOVL6,
SLC15A2, SULF2, ATP23, H1-10, CNTNAP2, CCHCR1, IGFBP2, WDR6, REL, IL1RN, VANGL1, FBXO9, ZC3HAV1, DMD, DDX6, SLC35A4, ANAPC2, SLC47A1, MPZL2, SULT1A1, CKAP2, MCM6, CYFIP2, MCM4, BLNK,
CDKN1C, ZNF880, CXCL14, TRIM68, TMEM109, PARP14, ETS2, GSTM4, RBMS3, TMPO, AP3S2, MN1, BRIP1, KIF20A, DHFR2, BIRC5, SRGAP3, ABHD15, TNFSF10, TXNDC16, CA11, RAD51, COL7A1, AAAS, DNA2,
GGA2, UHRF1, COL18A1, ARRB2, HAUS5, MAP2, PPP1R3E, TMEM14A, ZC4H2, CDCA8, AKR1B15, LPAR6, COL16A1, SH3RF2, CLTRN, CPSF6, NUSAP1, KIF11, NASP, MECP2, SLC7A8, CENPF, LIG1, CNKSR3, SUOX,
MYH11, ERBB3, ITGB8, UBE2L3, SESN1, ASF1B, SLC29A3, LPCAT3, METTL21A, AURKB, PTCH1, SOX2, CENPN, ABHD12, LACTB2, HR, RFWD3, EFNB3, TEX9, U2SURP, CTSH, TRIM45, RPS15A, SFRP1, LRATD1,
GALNT10, ARL5B, H2AC8, SACK1D, CCDC77, FUBP1, ENAH, KLK5, HCAR2, TOP2A, HSD17B8, POLE3, PROM2, SCARA3, NAT2, DTX4, TLL2, GINS1, TMEM80, BRCA2, MBD5, PSMB9, MDH1, DNM3, OGFRL1,
RBM4, VAV3, NCAPD2, ABAT, EPSTI1, CEP162, SSBP2, OBSL1, IGSF9, GINS3, SULT1E1, FAM111A, ACTR3B, MOB3B, NR2F2, MBNL3, GRHL2, LUC7L2, TEAD2, ABLIM1, BBS1, TM7SF3, FZD1, LRP4, DSN1,
TRIM6, CENPU, CASP2, ZNF551, FZD5, KYNU, SLC22A23, CEBPA, TENM2, DYNLT2, GRHL3, ABCC5, SH3PXD2B, TRPS1, RAB40AL, ID3, RCC2, TRAM2, DBT, SLC2A12, FKBP5, CTSD, GNAL, CPE, UBE2L6,
TCF7L1, PLK2, TIMELESS, RCBTB2, VSNL1, PEX11B, CDCA3, KLHDC3, CSAD, PARP9, UBE2H, GABRE, RBM14-RBM4, TLR3, POLI, PCM1, FIGNL1, CCDC80, TMEM107, VAPB, ZNF488, CCAR2, ORC1, APOLD1, RAB11FIP4,
TSPAN7, OPN3, MCM2, TFDP2, CFAP263, PDS5B, SLC38A10, SULT1A2, KLHL24, TACC3, H3C2, NDST1, ABHD4, RAD1, RPA1, CYP1A1, CLCA2, TMEM237, PRRG4, MSRB1, NEBL, FBXO2, HSPA4L, CPA4, VMA22,
ZBTB44, DYNLT2B, TK1, SPECC1, DNAJA1, CYP2U1, FLRT2, MRFAP1, PGRMC2, GLI3, FAM120C, PSMD11, CDC25C, FEN1, KIF2C, FAM161A, NT5DC2, H1-2, CEL, ZNF286B

Gene set: PMC6048166-41467 2018 4572 MOESM7 ESM.xlsx-down In DOX Terms With Genes-Gene Symbol
Study: PMC6048166
